citrate-L-glutamate ligase activity (GO:0072591)
Mus musculus, miEAA, GO Annotations indirect mature

microRNAs (1):
- mmu-miR-1955-3p
